Organism: Canis lupus familiaris
Source: Gene Ontology annotations
Aspect: molecular function
Evidence codes: IEA electronic annotation

Genes annotated directly (2):
- ACOT8 (acyl-CoA thioesterase 8): enables, IEA
- BAAT (bile acid-CoA:amino acid N-acyltransferase): enables, IEA

GO term: medium-chain fatty acyl-CoA hydrolase activity
Catalysis of the reaction: a medium-chain fatty acyl-CoA + H2O = a medium-chain fatty acid + CoA + H+. A medium-chain fatty acid has an aliphatic tail containing 6 to 12 carbons.
Identifier: GO:0052815
Parent terms: is a fatty acyl-CoA hydrolase activity
